Set: Amantadine
Species: Homo sapiens
Database: Enrichr library IDG Drug Targets 2022
Set type: protein targets of a drug or compound
Resource: https://drugcentral.org/

Genes (9):
GRIN1, GRIN2A, GRIN2B, GRIN2C, GRIN2D, GRIN3A, GRIN3B, SIGMAR1, SLC47A1
